Didelphis virginiana: curated Gene Ontology annotations
Source: UniProt-GOA
Evidence codes: EXP inferred from experiment; IPI physical interaction; ISS sequence or structural similarity

NADP+ metabolic process (biological process, GO:0006739)
- G6PD (Glucose-6-phosphate 1-dehydrogenase): involved in, ISS

T cell costimulation (biological process, GO:0031295)
- CAV1 (Caveolin-1): involved in, ISS

adenylate cyclase-activating G protein-coupled receptor signaling pathway (biological process, GO:0007189)
- PTH1R (Parathyroid hormone/parathyroid hormone-related peptide receptor): involved in, ISS
- VIP (Vasoactive intestinal peptide): involved in, ISS

adenylate cyclase-inhibiting serotonin receptor signaling pathway (biological process, GO:0007198)
- HTR1B (5-hydroxytryptamine receptor 1B): involved in, ISS

adenylate cyclase-modulating G protein-coupled receptor signaling pathway (biological process, GO:0007188)
- PTH1R: involved in, ISS

bicarbonate transport (biological process, GO:0015701)
- CFTR (Cystic fibrosis transmembrane conductance regulator): involved in, ISS

caveola assembly (biological process, GO:0070836)
- CAV2 (Caveolin-2): involved in, ISS PMID:12633858

cellular response to alkaloid (biological process, GO:0071312)
- HTR1B: involved in, ISS

cellular response to cAMP (biological process, GO:0071320)
- CFTR: involved in, ISS

cellular response to forskolin (biological process, GO:1904322)
- CFTR: involved in, ISS

cellular response to xenobiotic stimulus (biological process, GO:0071466)
- HTR1B: involved in, ISS

chloride transmembrane transport (biological process, GO:1902476)
- CFTR: involved in, ISS

endoplasmic reticulum organization (biological process, GO:0007029)
- CAV2: involved in, ISS

glucose 6-phosphate metabolic process (biological process, GO:0051156)
- G6PD: involved in, ISS

intracellular pH elevation (biological process, GO:0051454)
- CFTR: involved in, ISS

learning (biological process, GO:0007612)
- DRD1 (D(1A) dopamine receptor): involved in, ISS

membrane hyperpolarization (biological process, GO:0060081)
- CFTR: involved in, ISS

memory (biological process, GO:0007613)
- DRD1: involved in, ISS

mitochondrial electron transport, NADH to ubiquinone (biological process, GO:0006120)
- MT-ND6 (NADH-ubiquinone oxidoreductase chain 6): involved in, ISS
- MT-ND3 (NADH-ubiquinone oxidoreductase chain 3): involved in, ISS

mitochondrial respiratory chain complex I assembly (biological process, GO:0032981)
- MT-ND6: involved in, ISS

mitochondrion organization (biological process, GO:0007005)
- CAV2: involved in, ISS

multicellular organismal-level water homeostasis (biological process, GO:0050891)
- CFTR: involved in, ISS

negative regulation of endothelial cell proliferation (biological process, GO:0001937)
- CAV2: involved in, ISS

negative regulation of norepinephrine secretion (biological process, GO:0010700)
- ADRA2C (Alpha-2C adrenergic receptor): involved in, ISS

negative regulation of relaxation of smooth muscle (biological process, GO:1901081)
- GRK2 (G protein-coupled receptor kinase 2): involved in, ISS

negative regulation of serotonin secretion (biological process, GO:0014063)
- HTR1B: involved in, ISS

obsolete vesicle docking (biological process, GO:0048278)
- CAV2: involved in, ISS PMID:12743374

phosphate ion homeostasis (biological process, GO:0055062)
- NaPi-4 (Sodium-dependent phosphate transport protein 2A): involved in, ISS

phosphate ion transport (biological process, GO:0006817)
- NaPi-4: involved in, ISS

positive regulation of dopamine receptor signaling pathway (biological process, GO:0060161)
- CAV2: involved in, ISS PMID:15569306

positive regulation of intraciliary retrograde transport (biological process, GO:1905801)
- GRK2: involved in, ISS

positive regulation of smoothened signaling pathway (biological process, GO:0045880)
- GRK2: involved in, ISS

proton motive force-driven ATP synthesis (biological process, GO:0015986)
- MT-ATP6 (ATP synthase F(0) complex subunit a): involved in, ISS

proton transmembrane transport (biological process, GO:1902600)
- MT-ATP6: involved in, ISS

receptor internalization (biological process, GO:0031623)
- CAV1: involved in, ISS

regulation of synaptic plasticity (biological process, GO:0048167)
- DRD1: involved in, ISS

removal of superoxide radicals (biological process, GO:0019430)
- MB (Myoglobin): involved in, ISS

respiratory chain complex IV assembly (biological process, GO:0008535)
- MT-CO3 (Cytochrome c oxidase subunit 3): involved in, ISS

response to endoplasmic reticulum stress (biological process, GO:0034976)
- CFTR: involved in, ISS

skeletal muscle fiber development (biological process, GO:0048741)
- CAV2: involved in, ISS

sodium ion import across plasma membrane (biological process, GO:0098719)
- SLC9A3 (Sodium/hydrogen exchanger 3): involved in, ISS

sperm capacitation (biological process, GO:0048240)
- CFTR: involved in, ISS

transepithelial water transport (biological process, GO:0035377)
- CFTR: involved in, ISS

vesicle fusion (biological process, GO:0006906)
- CAV2: involved in, ISS PMID:12743374

ATP hydrolysis activity (molecular function, GO:0016887)
- CFTR: enables, ISS

D1 dopamine receptor binding (molecular function, GO:0031748)
- CAV2: enables, ISS PMID:15569306

Edg-2 lysophosphatidic acid receptor binding (molecular function, GO:0031755)
- GRK2: enables, ISS

G protein-coupled receptor kinase activity (molecular function, GO:0004703)
- GRK2: enables, ISS

G protein-coupled serotonin receptor activity (molecular function, GO:0004993)
- HTR1B: enables, ISS

NADH dehydrogenase (ubiquinone) activity (molecular function, GO:0008137)
- MT-ND4L (NADH-ubiquinone oxidoreductase chain 4L): enables, ISS
- MT-ND6: enables, ISS
- MT-ND3: enables, ISS

PDZ domain binding (molecular function, GO:0030165)
- SLC9A3: enables, ISS

alpha2-adrenergic receptor activity (molecular function, GO:0004938)
- ADRA2C: enables, ISS

beta-adrenergic receptor kinase activity (molecular function, GO:0047696)
- GRK2: enables, ISS

bicarbonate transmembrane transporter activity (molecular function, GO:0015106)
- CFTR: enables, ISS

chloride channel activity (molecular function, GO:0005254)
- CFTR: enables, ISS

chloride channel inhibitor activity (molecular function, GO:0019869)
- CFTR: enables, ISS

chloride transmembrane transporter activity (molecular function, GO:0015108)
- CFTR: enables, ISS

cytochrome-c oxidase activity (molecular function, GO:0004129)
- MT-CO3: enables, ISS
- MT-CO1 (Cytochrome c oxidase subunit 1): enables, ISS; contributes to, ISS
- MT-CO2 (Cytochrome c oxidase subunit 2): enables, ISS; contributes to, ISS

glucose-6-phosphate dehydrogenase activity (molecular function, GO:0004345)
- G6PD: enables, ISS

identical protein binding (molecular function, GO:0042802)
- SLC9A3: enables, ISS

intracellularly ATP-gated chloride channel activity (molecular function, GO:0005260)
- CFTR: enables, ISS

neuropeptide hormone activity (molecular function, GO:0005184)
- VIP: enables, ISS

nitrite reductase activity (molecular function, GO:0098809)
- MB: enables, ISS

oxygen carrier activity (molecular function, GO:0005344)
- MB: enables, ISS

oxysterol binding (molecular function, GO:0008142)
- CAV1: enables, ISS

parathyroid hormone receptor activity (molecular function, GO:0004991)
- PTH1R: enables, ISS

peptide hormone binding (molecular function, GO:0017046)
- PTH1R: enables, ISS

peroxidase activity (molecular function, GO:0004601)
- MB: enables, ISS

phosphatidylinositol binding (molecular function, GO:0035091)
- SLC9A3: enables, ISS

protein binding (molecular function, GO:0005515)
- SLC9A3: enables, IPI with UniProtKB:O43865 PMID:20584908; enables, IPI with UniProtKB:Q6P0Q8 PMID:16159897

protein homodimerization activity (molecular function, GO:0042803)
- PTH1R: enables, ISS

proton channel activity (molecular function, GO:0015252)
- MT-ATP6: enables, ISS

sodium:phosphate symporter activity (molecular function, GO:0005436)
- NaPi-4: enables, ISS

sodium:proton antiporter activity (molecular function, GO:0015385)
- SLC9A3: enables, ISS

type 1 vasoactive intestinal polypeptide receptor binding (molecular function, GO:0031891)
- VIP: enables, ISS

apical plasma membrane (cellular component, GO:0016324)
- CFTR: located in, ISS
- SLC9A3: located in, EXP PMID:20584908; located in, EXP PMID:15888551; located in, ISS

brush border membrane (cellular component, GO:0031526)
- SLC9A3: located in, ISS

caveola (cellular component, GO:0005901)
- CAV1: located in, ISS
- CAV2: located in, ISS PMID:15703204

cell surface (cellular component, GO:0009986)
- ADRA2B (Alpha-2B adrenergic receptor): located in, ISS

cytoplasm (cellular component, GO:0005737)
- GRK2: located in, ISS
- CRYAA (Alpha-crystallin A chain): located in, ISS
- CAV1: located in, ISS

dendritic spine (cellular component, GO:0043197)
- DRD1: located in, ISS

early endosome (cellular component, GO:0005769)
- CFTR: located in, ISS

early endosome membrane (cellular component, GO:0031901)
- CFTR: located in, ISS
- SLC9A3: located in, ISS

endoplasmic reticulum membrane (cellular component, GO:0005789)
- CFTR: located in, ISS
- DRD1: located in, ISS

endosome (cellular component, GO:0005768)
- CAV1: located in, ISS

extracellular region (cellular component, GO:0005576)
- PPY (Pancreatic polypeptide): located in, ISS

membrane (cellular component, GO:0016020)
- CFTR: located in, ISS
- G6PD: located in, ISS

membrane raft (cellular component, GO:0045121)
- CAV1: located in, ISS

mitochondrial inner membrane (cellular component, GO:0005743)
- MT-CO3: located in, ISS
- MT-CO1: located in, ISS
- MT-CO2: located in, ISS
- MT-CYB (Cytochrome b): located in, ISS
- MT-ND6: located in, ISS
- MT-ND3: located in, ISS

nucleus (cellular component, GO:0005634)
- CFTR: located in, ISS
- CRYAA: located in, ISS

perinuclear region of cytoplasm (cellular component, GO:0048471)
- CAV2: located in, ISS PMID:18081315

plasma membrane (cellular component, GO:0005886)
- PTH1R: located in, EXP PMID:1658941; located in, ISS
- GRK2: located in, ISS
- CFTR: located in, ISS
- DRD1: located in, ISS
- SLC9A3: located in, ISS
- HTR1B: located in, EXP PMID:8302276; located in, ISS
- ADRA2B: located in, ISS
- CAV1: located in, ISS

plasma membrane raft (cellular component, GO:0044853)
- CAV2: located in, ISS PMID:15569306

postsynapse (cellular component, GO:0098794)
- GRK2: located in, ISS

presynapse (cellular component, GO:0098793)
- GRK2: located in, ISS

proton-transporting ATP synthase complex (cellular component, GO:0045259)
- MT-ATP6: part of, ISS
- MT-ATP8 (ATP synthase protein 8): part of, ISS

recycling endosome membrane (cellular component, GO:0055038)
- CFTR: located in, ISS
- SLC9A3: located in, ISS

respiratory chain complex I (cellular component, GO:0045271)
- MT-ND4L: part of, ISS

respiratory chain complex IV (cellular component, GO:0045277)
- MT-CO3: part of, ISS
- MT-CO1: part of, ISS
- MT-CO2: part of, ISS

sarcoplasm (cellular component, GO:0016528)
- MB: located in, ISS
